Gene list: nr1h2
Organism: Homo sapiens
Source: Harmonizome dataset GeneRIF Biological Term Annotations
Set type: biological term
Association: gene-biological term associations from literature-supported statements describing functions of genes
Measurement: association by literature curation
nuclear receptor subfamily 1, group H, member 2. The liver X receptors, LXRA (NR1H3; MIM 602423) and LXRB, form a subfamily of the nuclear receptor superfamily and are key regulators of macrophage function, controlling transcriptional programs involved in lipid homeostasis and inflammation. The inducible LXRA is highly expressed in liver, adrenal gland, intestine, adipose tissue, macrophages, lung, and kidney, whereas LXRB is ubiquitously expressed. Ligand-activated LXRs form obligate heterodimers with retinoid X receptors (RXRs; see MIM 180245) and regulate expression of target genes containing LXR response elements (summary by Korf et al., 2009 [PubMed 19436111]).[supplied by OMIM, Jan 2010] (NCBI Entrez Gene Database, 7376)

Genes (14):
MMEL1 MMP3 NR1H2 ECE1 PLAT ECE2 LRP1 MMP9 NR1H3 TTR RORA AGER PLG RORC
